NEUROG1 (neurogenin 1)
Homo sapiens, ChEA3 tissue library, innate immunity

Content: genes co-expressed with the factor in samples of this tissue

Co-expressed genes (300):
DCC, NEUROD4, RELN, CNTN2, NHLH1, NEUROG2, TAGLN3, CADM3, POU3F4, PLP1, ERBB4, VGLL3, EDNRB, POU3F2, AFDN, ZIC3, MASP1, IGFBPL1, PODXL, LRRC4C, MMP15, AFAP1, RHBDL3, EFNB2, RND2,
TFAP2B, TENM3, PPP1R9A, KALRN, NTRK2, DACH1, RFX3, TMEFF2, ZFHX4, NCKAP5, COL4A5, MID1, ADGRL3, ENC1, SOX9, TTYH1, FIGN, PTPRT, MPDZ, CELSR2, PDE3A, ZIC5, TOX3, TMEM47, MAP6,
MYEF2, CXXC4, MEX3A, ROBO1, PCYT1B, ANKRD50, FZD3, PFN2, SCN3A, ATP2B4, AUTS2, KIT, PABPC5, CRACD, LRP2, MSI2, FGFBP3, MMP16, TMEM200C, TENM1, FLRT3, WNT3, VANGL2, CDO1, PCDHB10,
THSD7A, PDE1C, SEPTIN11, ZNF608, NOVA2, MAGI1, FAT3, ELAVL2, INHBB, PTPN13, PAX3, LRRN3, LMX1B, LTBP1, ADCY1, DNALI1, SOX4, SOX11, LRATD1, CSRNP3, DBN1, LIMCH1, MAP2, KIF1B, PCDH18,
DCX, ABI2, ADGRL2, PARD3B, PLXNA2, NFIA, C14orf132, RUNX1T1, SGCB, CAMK4, MAGI3, PCDHB2, SNCAIP, MN1, PCDH17, ZIC1, GLI3, TMEM108, MTCL3, CLVS2, FNBP1L, PREX2, ABAT, HEY1, LRP6,
CHRNA3, PTPN21, ROBO2, CHD7, WNK2, CRABP1, ASXL3, PLCH1, KIAA1549L, SOX1, KCNA2, GPC2, EML5, RCN1, FIBIN, SCRN1, GPR161, PBX1, LRP1B, SEPTIN3, GFRA1, CCDC102B, COL11A1, TSPAN18, ARL10,
PON2, PTPRF, TMEFF1, MCC, FOXP2, CPLX2, APP, NES, PCDHB5, MYH10, KIF1A, NBEA, GOLGA2P10, PIK3R3, TUBB3, DDAH1, NKAIN1, LRATD2, QKI, CACHD1, TMTC2, ZBTB18, CRB2, GPM6B, PHF21B,
ZNF354C, KIF21A, GRIA4, TJP1, PGAP1, SYT11, AKT3, NEO1, UNC5D, WWTR1, APC2, PTPRG, FSTL5, WNT7A, ITSN1, MAP1B, GAB1, PCDHB3, GRIA3, TRIM2, IGSF3, ARK2C, PDE9A, RP11-561C5.4, PRRC2B,
PCDH10, ZIC4, ADCYAP1R1, ZNF532, SRGAP3, CDH2, WNK3, SLC35F1, RP3-403A15.5, LIFR, ASCL1, CASD1, MBOAT2, AKAP6, LRRTM2, DPP10, CRISPLD1, ADGRB3, DRC1, PCDHA6, ZNF423, MAGI2, DOK6, KIF5A, ZNF536,
KLHL23, SERTAD4, SDK1, ADGRG1, ELMOD1, CTNND2, SLC16A14, PRSS12, SHROOM3, DZIP1, ST8SIA2, CDH22, CADM4, ADGRA3, MIR9-1HG, ENAH, ZNF711, POU3F3, TENM2, NINL, JAM2, RBFOX2, RCN2, NRG3, ZEB1,
RUFY3, RFX4, FAT4, ARHGEF25, SCHIP1, RCOR2, CACNA2D1, LRCH2, STOX2, CBX5, PNMA2, CTNNA3, CELSR3, NMNAT2, LRP4, NOS1AP, PCLO, LHFPL6, SEMA6A, EBF2, TSPAN6, PCDHB12, NCBP2, GRID2, GRM5,
ANK2, KLHDC8A, CNTNAP2, BSN, NR2F2, XKR7, CHST3, LLGL1, RFTN2, PEG3, MAP4K4, ARHGEF9, RBFOX1, PNMA8A, DENND5B, EFNB3, DCLK2, UBE2QL1, EPHA5, HEPH, CLSTN2, MAPK10, PROKR1, PPP2R2B, TRIM45
